Organism: Homo sapiens
Source: ChEA3 tissue library, other lower GI
Content: genes co-expressed with the factor in samples of this tissue

Co-expressed genes (300):
SRSF6, GOLGA8N, SFPQ, CLK1, TTC14, HP1BP3, PAN3, GOLGA8J, TIAL1, IFT80, ZRANB2, THOC1, POLI, WSB1, PCMTD2, ORMDL1, CTD-2331H12.5, PNISR, DPY19L2P1, SRSF10, HMGN1, CREBZF, HNRNPA3, TIA1, SLC25A36,
GPCPD1, CBFB, DDX17, MFAP3L, DPY19L2, RNF146, RSRP1, BMI1, LUC7L2, HNRNPA2B1, MYSM1, LONRF1, MSANTD2, YAP1, ZNF117, PCMTD1, MTX3, FAM199X, CLK4, B3GALNT1, CATSPERE, ZBTB1, SPIN3, RP11-724O16.1, DDX5,
TDRP, HNRNPK, DMTF1, ZFAND5, DYNC1LI2, HNRNPH3, ZNF182, CGGBP1, ZFP2, RP11-488L18.4, ZDHHC17, FNBP4, FAM76B, GOLGA6L9, GTF2H2C_2, TRIM60P18, ZNF326, RANP4, PRPF39, HERC2P9, CHORDC1, TMEM123, FBXO11, TRAPPC6B, FGFR1OP2,
AP1S2, TRA2A, TP53INP1, DCAF17, RP11-517P14.7, SF3B1, CTD-2623N2.3, EFCAB7, RP11-797H7.1, AC069257.6, CD46, PHF10, SLC66A3, TIGD7, ZNF204P, RAB6C-AS1, FMR1, FAM111A, SYPL1, UBA3, PPM1B, NR2C1, ZBTB26, TAS2R6P, MIS12,
WDR35, SCML1, XPO1, SYNCRIP, TAS2R20, BCLAF1, PPP1CB, SUPT7L, VN1R83P, DENR, PPWD1, DDHD2, ZC3H7A, TLCD4-RWDD3, PURB, TRMT13, PABIR2, CYYR1, GOPC, ZBED8, RFX3, RP3-468K18.6, BBS10, HNRNPH1, TMED10,
ZNF10, FOXD4L5, RP11-562I5.1, UBE2Q2, HNRNPU, RBBP4, MBTD1, RANBP6, ENPP5, ZNF514, SLC35B3, CH17-258A22.4, GTF2IP9, UBA5, ZNF770, ZKSCAN1, DDX6, IPO7, FAM13B, CCDC82, TBC1D4, NDFIP1, BNIP3P17, PCNP, NKTR,
ZNF146, NHLRC3, CERT1, RAD23B, ZNF655, ACTR2, AC026348.1, CARF, RRM2P3, OGA, RP11-611L7.2, MTERF3, IGIP, HNRNPD, RP11-258C19.4, RP11-382D8.3, NFYB, RP11-82K18.2, DPY19L3, RBM6, RP3-382I10.7, CNTN3, ARMCX3, CD24, BIVM,
RP11-632K20.7, NOXRED1, SRP9, C2CD5, ZNF25, SS18, MICU2, ZNF443, RP11-562I5.2, GASK1B, ZNF248, SLC25A40, RCOR3, SRSF1, RP11-397J20.1, MYEF2, ZNF572, CTAGE7P, WDR5B, PTGES3P2, FNBP1L, AC090954.5, FAR1, OXR1, RPSAP72,
CEP95, RBAK, RP11-242D8.2, RP11-474D14.2, MORF4L1, CTC-493P15.2, EFHC2, IKZF5, ZNF84, AC008914.1, SEPTIN14, TRAPPC13, RP4-800G7.3, PDCD6IP, SCOC, PTPN12, CCDC117, RP11-521C10.1, VPS26A, TASOR, ZNF726, SET, GOLT1B, ZNF37BP, UBXN4,
LZTFL1, UFM1, SMARCAD1, AC069282.6, PRKAR1A, HNRNPDL, TMEM263, NUDT21, ZNF107, SPRY3, OSTCP1, RBM26, RBL2, GPM6B, RP11-1365D11.1, ZFYVE16, PSIP1, AC007000.10, CLDN12, MAP4K5, RP11-110I1.5, CPSF6, TSLIG3B, CHIC1, GXYLT1,
ARL13A, SREK1, GOLGA6L5P, RAB6C, GPR135, DYNC2LI1, EPM2AIP1, ZNF24, MSL1, CBR4, MFN1, ZBTB6, RP11-379B18.1, DDX3X, ZNF816-ZNF321P, NMD3P1, AHSA2P, RP11-686D22.3, THUMPD1, ITM2B, RP11-478C6.6, CMTR2, DHX36, N4BP2L2, UBN2,
DCUN1D4, ZMAT1, PTGES3, ZNF878, NXT2, RAB14, ZNF354C, EIF3EP1, ZNF217, CMTM6, GTF2A1, ZBTB33, CTD-2561J22.2, SPATA2P1, DSCC1, RP11-458F8.1, MTND6P21, FUBP1, NHS, ZNF700, JRKL, ELOCP19, PLEKHG7, USP9YP21, LUC7L3

Transcription factor: ZNF83 (zinc finger protein 83)
